# arthrogryposis, renal dysfunction, and cholestasis 2

Organism: Drosophila melanogaster
Source: Alliance of Genome Resources disease annotations
Evidence codes: IEA electronic annotation

An arthrogryposis, renal dysfunction, and cholestasis that has material basis in homozygous or compound heterozygous mutation in VIPAS39 on 14q24.3.

Associated genes (1):
- Vps16B (Vacuolar protein sorting 16B): implicated via orthology, IEA based on VIPAS39 (Hsa)

Identifier: DOID:0111354
Synonyms: ARCS2
Parent terms: is a ARC syndrome
